Organism: Danio rerio
Source: FishEnrichr library GO Cellular Component 2018
Set type: genes annotated to a Gene Ontology cellular component

Genes (27):
- atg14 (autophagy related 14)
- atg9a (ATG9 autophagy related 9 homolog A (S. cerevisiae))
- atg9b (autophagy related 9B)
- cln3 (CLN3 lysosomal/endosomal transmembrane protein, battenin)
- ggh (gamma-glutamyl hydrolase (conjugase, folylpolygammaglutamyl hydrolase))
- glb1 (galactosidase, beta 1)
- glb1l (galactosidase, beta 1 like)
- ilrun (inflammation and lipid regulator with UBA-like and NBR1-like domains)
- LOC553228
- nprl2 (NPR2 like, GATOR1 complex subunit)
- nprl3 (NPR3-like, GATOR1 complex subunit)
- plekhf1 (pleckstrin homology and FYVE domain containing 1)
- plekhf2 (pleckstrin homology and FYVE domain containing 2)
- rab23 (RAB23, member RAS oncogene family)
- rab24 (RAB24, member RAS oncogene family)
- si:ch211-260e23
- si:dkey-224e22
- slc37a4b (solute carrier family 37 member 4b)
- sqstm1 (sequestosome 1)
- tbc1d12a (TBC1 domain family, member 12a)
- tbc1d12b (TBC1 domain family, member 12b)
- tbc1d25 (TBC1 domain family, member 25)
- tp53inp1 (tumor protein p53 inducible nuclear protein 1)
- tp53inp2a (tumor protein p53 inducible nuclear protein 2a)
- uvrag (UV radiation resistance associated gene)
- zgc:100846 (zgc:100846)
- zgc:171566 (zgc:171566)

Gene list: vacuole (GO:0005773)
